short-chain fatty acid biosynthetic process (GO:0051790)
Mus musculus, miEAA, GO Annotations indirect mature

microRNAs (20):
- mmu-miR-103-3p
- mmu-miR-107-3p
- mmu-miR-1906
- mmu-miR-1955-3p
- mmu-miR-298-5p
- mmu-miR-3086-3p
- mmu-miR-331-5p
- mmu-miR-466d-5p
- mmu-miR-466h-5p
- mmu-miR-466i-5p
- mmu-miR-466j
- mmu-miR-466k
- mmu-miR-466l-5p
- mmu-miR-466m-5p
- mmu-miR-466n-5p
- mmu-miR-470-5p
- mmu-miR-5098
- mmu-miR-532-3p
- mmu-miR-669m-5p
- mmu-miR-709
